# positive regulation of mitotic cytokinetic process

Organism: Caenorhabditis elegans
Source: Gene Ontology annotations
Aspect: biological process
Evidence codes: IMP mutant phenotype

Any process that activates or increases the frequency, rate or extent of mitotic cytokinetic process.

Genes annotated directly (2):
- atx-2 (Ataxin-2 homolog;Sm domain-containing protein): involved in, IMP PMID:27689799
- szy-20 (SUZ domain-containing protein;Suppressor of zyg-1 protein 20): involved in, IMP PMID:27689799

Identifier: GO:1903438
Synonyms: up regulation of mitotic cytokinetic process; up-regulation of mitotic cytokinetic process; upregulation of mitotic cytokinetic process
Parent terms: is a regulation of mitotic cytokinetic process; is a positive regulation of mitotic cytokinesis
Regulates: positively regulates mitotic cytokinetic process
